Organism: Homo sapiens
Source: miEAA, miRPathDB GO Biological process mature

microRNAs (3):
hsa-miR-101-3p hsa-miR-582-5p hsa-miR-7-1-3p

microRNA set: regulation of protein targeting to mitochondrion
